Mucin type O-glycan biosynthesis
Danio rerio, FishEnrichr library KEGG 2019

Set type: genes taking part in a curated pathway

Genes (28):
galnt16, galnt9, st6galnac1.1, galnt4, galnt1, galnt7, c1galt1a, galnt18b, galnt8b.1, gcnt4a, st3gal2, galnt18a, galnt11, galnt2, gcnt3, galnt5, galnt12, galnt8a.1, galnt17, galnt13, galnt6, c1galt1c1, galntl6, c1galt1b, galnt3,
galnt8b.2, b4galt5, galnt14
